Structure: ABplapaaapa
Species: Caenorhabditis elegans
Database: WormBase anatomy annotations
Description: embryonic cell
Identifier: WBbt:0006061
Parent terms: is a embryonic cell

Genes expressed here (4):
- egl-18 (Putative transcription factor egl-18): WBPaper00004833
- elt-6 (Transcription factor elt-6): WBPaper00004833
- hcp-3 (Histone H3-like centromeric protein hcp-3): uncertain, WBPaper00005281
- ten-1 (EGF-like domain-containing protein;Teneurin-1;Tox-GHH domain-containing protein): WBPaper00025239

Genes expressed here: enriched, WBPaper00061340 (300):
Y17G9B.11, Y44A6C.1, apx-1, smrn-1, ztf-11, rpn-11, ctf-8, EEED8.15, tag-342, Y57G11C.36, cec-4, C09G4.4, B0285.3, D1044.7, Y54G9A.5, F53F8.3, mec-3, hinf-1, srlf-31, enee-1, skr-20, unc-61, C14E2.11, orc-2, nhr-59,
his-24, mec-6, him-18, Y69A2AR.28, nmtn-1, F30F8.5, rsa-2, M106.8, F39B2.3, W03D8.3, taf-9, sea-2, ctsa-1.1, ceh-5, npp-16, mib-1, T02E1.8, tipn-1, wdr-37, Y47H9C.8, T28A11.22, srw-140, dbd-17, C11E4.6, sna-2,
C41D11.9, lst-5, mig-32, repo-1, T27A1.2, atf-2, H01G02.3, ceh-48, casc-3, hcp-6, Y94H6A.3, C40A11.4, top-2, dnj-16, F54E4.3, Y75B8A.23, cdc-25.2, igcm-4, C43D7.8, C40A11.6, F58E2.5, tcl-2, C23F12.4, hst-3.2, asp-4,
brc-1, lin-5, hmg-11, ZK287.1, R13A5.11, hcp-2, hil-3, pif-1, C42D4.18, blos-8, htz-1, Y106G6H.16, brd-1, egl-46, fndc-1, dpy-28, H03G16.5, blos-9, C24F3.2, R02D5.1, C01G10.9, ceh-43, C09D4.2, rsa-1, srh-16,
ZK867.2, air-2, mix-1, ssl-1, toe-2, nex-1, B0286.1, sws-1, ric-19, bath-38, F45E4.6, unc-75, F38G1.3, F31E3.2, Y45G5AM.7, bmk-1, rmh-2, fbxa-67, hizr-1, T28B8.1, rfip-2, gpc-2, hil-7, T04D3.5, Y34D9A.3,
lin-17, orc-3, wrm-1, unc-62, adt-1, csc-1, F18C5.10, swsn-9, hmg-1.1, syd-9, fbxb-43, rfc-3, C49F5.6, sgo-1, tiar-2, smu-2, gogo-1, C16C4.17, ani-1, ints-4, fbxb-42, Y57G11C.22, eco-1, cyn-13, ttc-5,
plk-1, egl-13, attf-2, Y17G9B.8, C08F1.10, F54E7.9, C30A5.10, Y54E10BL.3, unc-40, suf-1, F44E2.10, nop-1, F46G11.4, AH9.3, cank-26, mdt-28, rba-1, T28D9.1, set-2, M106.2, F41C3.7, Y71H2AM.6, F52B10.3, ZK973.11, cks-1,
fbxa-128, ugt-50, myrf-1, smc-3, M04F3.5, snpc-3.4, M01H9.4, acs-4, W04A8.1, akt-1, Y69A2AR.32, zipt-3, lat-1, erg-28, unc-86, Y75B8A.18, glc-2, R12H7.4, mab-23, cec-5, cdh-1, ccep-135, Y34D9A.8, C27A7.5, mis-12,
citk-1, cyb-1, tba-1, F32D1.3, xpc-1, snr-3, fbxb-98, zyg-1, smc-4, C24H12.1, kbp-2, cmk-1, efl-3, hsr-9, gcna-1, kola-3, F26F4.8, lelo-3, cutl-6, mec-7, egl-44, unc-7, C54E10.6, Y43F8C.16, C40A11.2,
T10E9.2, Y54G2A.44, F32E10.5, kbp-1, Y11D7A.7, C39E9.12, sri-5, Y47A7.2, klp-19, C06E7.4, skr-19, lron-3, bec-1, ggtb-1, W10D9.1, div-1, nssp-73, srd-4, B0432.9, degl-1, ceh-16, ZK930.6, cdh-8, mom-5, F33H2.6,
Y44A6C.2, ceh-44, F48E3.6, ptrg-1, knl-2, F34D6.1, Y57G11C.51, cnd-1, lem-3, ZK688.11, uev-1, cdk-1, ndc-80, noca-1, K07A1.15, T09B4.5, erh-2, cav-1, citk-2, hil-2, cpf-1, zig-1, K01F9.2, bub-3, cyk-4,
eor-1, zig-8, mig-13, mfsd-6, skpo-2, csa-1, set-3, ZK858.5, Y54G2A.36, spd-5, capg-2, fbxb-85, fbxa-137, hmg-1.2, calf-1, F47G3.4, F33G12.6, fsn-1, unc-33, F45H10.5, sem-4, JC8.4, baz-2, smu-1, nlp-57
